# IRF7 (interferon regulatory factor 7)

Organism: Homo sapiens
Source: ChEA3 tissue library, brain
Content: genes co-expressed with the factor in samples of this tissue

Co-expressed genes (300):
ISG15, IFI6, HELZ2, OAS3, MX1, PARP10, EPSTI1, RSAD2, BST2, HLA-C, OAS2, IFIH1, CMPK2, OASL, IFI27, UBA7, TAP1, OAS1, SAMD9, IFIT3, IFNB1, SAMD9L, HLA-A, HLA-B, HCG4P11,
PARP12, IFITM1, TAP2, NLRC5, USP18, LGALS3BP, STAT1, IFI44L, B2M, CCL14, APOL3, IFIT1, RNASEH2CP1, CTC-394G3.1, DTX3L, AGRN, IFI44, RTP4, PARP14, EFEMP1, CARD16, HLA-U, ABCD1, CTSZ, HCG4P5,
ENG, PLXND1, GRN, ECSCR, IFIT2, CCN2, XXBAC-BPG246D15.9, SOCS5P2, SAMHD1, FGFRL1, HERC6, HLA-E, TXNDC5, CXCL1, GBP1, IFI35, GNAI2, CXCL10, TRIM14, P4HB, DHX58, CLEC14A, PPP1R14B, CALR, ITPR3,
ECE1, INPPL1, LAMB2, DDX60, AC024082.3, C1R, SOD3, MRC2, IFI16, ACTN4, FSCN1, RNF213, ADAM15, LAMP1, GPX1, CFB, SBNO2, PANX3, PSMB8, MSN, LMNB2, PKN1, SLC4A2, LY6E, LGALS9,
CITED2, SRGN, SPANXA1, SPANXA2, CCL23, IFNL1, TRIM25, PIEZO1, GATA2, FLNA, PXN, MYH9, RIGI, GNB2, PTBP1, PML, CD151, SCARF2, PLEC, LCE1E, RAB1B, IFNL2, HYAL2, LRP10, TMEM82,
PLAAT4, RALY, KAAG1, FADS2, ID1, TGFA, CHPF, RP11-543P15.1, TRIM28, PLSCR1, PTTG1IP, GABRQ, RPL8, WDR1, BMP6, MPZL2, GANAB, HHEX, SEPTIN9, TKT, PPDPF, CASP1, PLCG1, SZRD1, GJD3,
DAG1, ATF4, LMF2, SCRIB, COL4A2, OR7E109P, NOTCH1, PRKCSH, OR7E158P, SEMA3F, TMEM259, EPHA2, MCL1, CDH5, UNC93B1, SDF4, PPP1R12BP1, LAMA5, SERPINB5, EIF4G1, ITGA3, LRP5, RHOC, FURIN, SLC38A10,
RAB5C, PFN1, KDELR1, TCIRG1, GPC1, AKT1, DDR1, RP11-1149M3.2, ESM1, SH3TC1, CDKN2A, GALNT2, IGSF23, RP11-53M11.5, TSPAN4, SEC61A1, HERC5, ROBO4, IGFBP7, NUCB1, ERF, PLXNB2, NME4, C1S, STOML3,
TGFB1, PDIA4, SH3GL1, SHISA5, RNPEPL1, DVL2, NIBAN2, ZYX, SF1, TMEM132A, A4GALT, IGFBP2, DDIT4, KHSRP, RPL18, MYO1C, GNGT2, RPN1, FLG, TRAF4, ERAP1, IRF9, HLA-H, C1QTNF5, EIF4A1,
EFEMP2, BATF2, UGT1A8, MELTF, G6PD, TGM2, TLN1, MIIP, KDELR2, CPA6, NFKB2, PLCB3, IFNL3, CERS2, PSMD3, FKBP10, FAM90A23, NECTIN2, ITGA7, GDF15, BCL2L1, SUMO2P7, MTA2, THBD, CD99,
QSOX1, PARP9, TICAM1, RRBP1, MYDGF, CCN1, THBS1, CDC42EP5, SYDE1, MGAT4B, SHC1, CD9, PRMT1, COPE, EHD4, CACNG5, PCNX3, HMGA1, SELENON, GZMA, TNFRSF12A, TTYH3, ANKRD1, TGFBR2, HNRNPUL1,
RAVER1, CAVIN1, SOCS3, HLA-DOB, C4A, U2AF2, DCAF15, ANGPTL4, EHBP1L1, ETF1P3, SF3A2, HCG4P7, ITGA5, TRAF7, TNFAIP3, CLASRP, INTS1, HSPB1, ZNFX1, CHTF18, SERPINH1, RP11-215D10.1, RPS5, FLII, ARHGDIA
